NADP-retinol dehydrogenase activity (GO:0052650)
Mus musculus, miEAA, GO Annotations indirect mature

microRNAs (13):
mmu-miR-1195, mmu-miR-136-5p, mmu-miR-15a-5p, mmu-miR-188-3p, mmu-miR-1930-5p, mmu-miR-26a-5p, mmu-miR-3057-3p, mmu-miR-3060-3p, mmu-miR-3089-5p, mmu-miR-345-5p, mmu-miR-376c-3p, mmu-miR-3970, mmu-miR-804
